# mitochondrial nucleoid

Organism: Dictyostelium discoideum
Source: Gene Ontology annotations
Aspect: cellular component
Evidence codes: IBA biological aspect of ancestor; IEA electronic annotation; ISS sequence or structural similarity

The region of a mitochondrion to which the DNA is confined.

Genes annotated directly (2):
- DDB_G0288209 (T7-like mitochondrial DNA helicase): located in, ISS
- mgm101 (mitochondrial genome maintenance protein): is active in, IBA | located in, IEA

Identifier: GO:0042645
Parent terms: is a nucleoid; is a intracellular membraneless organelle; part of mitochondrial matrix
Child terms with annotated genes: mitochondrial chromosome (1)
